Organism: Mus musculus
Source: miEAA, NPInter mature

microRNAs (21):
mmu-miR-101a-3p, mmu-miR-101b-3p, mmu-miR-139-3p, mmu-miR-144-3p, mmu-miR-15b-3p, mmu-miR-1968-5p, mmu-miR-19a-3p, mmu-miR-19b-3p, mmu-miR-300-3p, mmu-miR-330-3p, mmu-miR-340-3p, mmu-miR-381-3p, mmu-miR-455-3p, mmu-miR-466h-5p, mmu-miR-466j, mmu-miR-5129-3p, mmu-miR-539-3p, mmu-miR-669h-3p, mmu-miR-802-5p, mmu-miR-873a-5p, mmu-miR-9-3p

microRNA set: Rnf111
